# Oculomotor Nerve Paralysis

Organism: Homo sapiens
Source: Harmonizome dataset DisGeNET Gene-Disease Associations
Set type: disease
Association: gene-disease associations curated from genetic association studies
Measurement: genetic association by data aggregation from genome-wide association and other genetic association studies

Genes (22):
- ACSM3 (acyl-CoA synthetase medium chain family member 3)
- AIP (AHR interacting HSP90 co-chaperone)
- ANGPTL6 (angiopoietin like 6)
- AQP4 (aquaporin 4)
- CDC42 (cell division cycle 42)
- CDH23 (cadherin related 23)
- CHN1 (chimerin 1)
- COL25A1 (collagen type XXV alpha 1 chain)
- COL3A1 (collagen type III alpha 1 chain)
- ENG (endoglin)
- KIF21A (kinesin family member 21A)
- MAFB (MAF bZIP transcription factor B)
- MEN1 (menin 1)
- MYMK (myomaker, myoblast fusion factor)
- NF2 (NF2, moesin-ezrin-radixin like (MERLIN) tumor suppressor)
- PDGFB (platelet derived growth factor subunit B)
- PLEC (plectin)
- SMARCB1 (SWI/SNF related BAF chromatin remodeling complex subunit B1)
- SUFU (SUFU negative regulator of hedgehog signaling)
- TGFBR3 (transforming growth factor beta receptor 3)
- TRPV4 (transient receptor potential cation channel subfamily V member 4)
- UGT1A1 (UDP glucuronosyltransferase family 1 member A1)

Link: https://www.disgenet.org/browser/0/1/0/C0028866
